LINC02619
Homo sapiens, Enrichr library lncHUB lncRNA Co-Expression

Set type: genes whose expression correlates most with the named gene across public RNA-seq samples
Resource: https://amp.pharm.mssm.edu/lnchub/

Genes (100):
SLC36A3, TMPRSS12, OR2F2, OR4D11, ZNF692, NUDT17, TEX50, KIF2B, OR4C5, OR4C13, ADAM30, OR10G3, SF3A2, ACSBG2, SSMEM1, DEFB116, GLT6D1, NFILZ, OR10K2, C20orf173, SNRPA, TPD52L3, OR8H2, TSSK1B, ZIM3,
OR6C75, OR4C12, ZCCHC13, OR52B2, PROP1, KRTAP25-1, FAM47B, PRAMEF18, P2RY11, PRR30, STX18, KRTAP19-2, RHEX, DLX5, OR10W1, MTRNR2L8, KRTCAP2, HOXB5, TEX44, GOT1L1, OR2B3, OR6Q1, PPP3R2, ANAPC4, SLC25A35,
OR12D3, BCL2L2-PABPN1, POM121L12, ASRGL1, KCNH3, OR8H3, TMEM101, MGAT4D, IRGC, CATSPER4, SUN5, PPIAL4H, C10orf62, OR1N2, OR1A1, YJU2B, ZNRF4, OR4F6, FAM236C, BPIFA3, MTLN, C16orf78, ANKRD30BL, VMAC, TAS2R39,
UBE2D2, KRTAP6-3, OR1A2, OR4K14, OR51V1, OR4D9, SPMAP1, OR2M7, PAXX, RANGRF, OR6B2, MSX1, GARIN3, SMIM23, ACTL7B, OR5AC2, OR8K1, CCT8L2, OR4K2, OR6S1, BOD1L2, OR6Y1, CBLL2, GK2, OR4D5
